Transcription factor: Dmel\CG11617 (uncharacterized protein)
Species: Drosophila melanogaster
Database: TFLink, small- and large-scale evidence

Targets (28):
- Gs2 (Glutamine synthetase 2)
- CG7720 (uncharacterized protein)
- CG12093 (uncharacterized protein)
- larp (La related protein)
- Sesn (Sestrin)
- Ctf4 (Chromosome transmission fidelity 4)
- CG8067 (uncharacterized protein)
- GstD1 (Glutathione S transferase D1)
- CG8372 (uncharacterized protein)
- DIP2 (DISCO Interacting Protein 2)
- Gapdh2 (Glyceraldehyde 3 phosphate dehydrogenase 2)
- Pld3 (Phospholipase D family member 3)
- CG5910 (uncharacterized protein)
- Lkb1 (Lkb1 kinase)
- Coq3 (Coenzyme Q3)
- Sin-RC
- CG10584 (uncharacterized protein)
- CG8360 (uncharacterized protein)
- wac (wee Augmin)
- CG5421 (uncharacterized protein)
- Atg2 (Autophagy-related 2)
- for (foraging)
- RpS3A (Ribosomal protein S3A)
- Zip89B (Zinc/iron regulated transporter-related protein 89B)
- Polr3E (RNA polymerase III subunit E)
- Reg-5 (Rhythmically expressed gene 5)
- gw (gawky)
- Oatp33Eb (Organic anion transporting polypeptide 33Eb)
